Myxopapillary ependymoma
Homo sapiens, DisGeNET, curated associations

UMLS: C0205769
Class: Neoplastic Process

Associated genes (6):
- EPHB2 (EPH receptor B2): score 0.30; CTD; 1 papers
- GDNF (glial cell derived neurotrophic factor): score 0.30; CTD; 1 papers
- RAB3A (RAB3A, member RAS oncogene family): score 0.30; CTD; 1 papers
- BCL7C (BAF chromatin remodeling complex subunit BCL7C): score 0.30; CTD; 1 papers
- ZNF668 (zinc finger protein 668): score 0.30; CTD; 1 papers
- RTBDN (retbindin): score 0.30; CTD; 1 papers
